Tangier disease
Homo sapiens, Enrichr library Rare Diseases GeneRIF Gene Lists

Set type: genes associated with a disease
Resource: https://www.ncbi.nlm.nih.gov/gene/about-generif

Genes (24):
- APOA1 (apolipoprotein A1)
- APOB (apolipoprotein B)
- ABCA1 (ATP binding cassette subfamily A member 1)
- FLOT1 (flotillin 1)
- ABCG1 (ATP binding cassette subfamily G member 1)
- CARD9 (caspase recruitment domain family member 9)
- ABCD1 (ATP binding cassette subfamily D member 1)
- SOAT1 (sterol O-acyltransferase 1)
- SOAT2 (sterol O-acyltransferase 2)
- STX12 (syntaxin 12)
- ABCA12 (ATP binding cassette subfamily A member 12)
- LDLR (low density lipoprotein receptor)
- ABCA13 (ATP binding cassette subfamily A member 13)
- ABCA7 (ATP binding cassette subfamily A member 7)
- APOE (apolipoprotein E)
- APP (amyloid beta precursor protein)
- LCAT (lecithin-cholesterol acyltransferase)
- SREBF1 (sterol regulatory element binding transcription factor 1)
- PLTP (phospholipid transfer protein)
- TERT (telomerase reverse transcriptase)
- SREBF2 (sterol regulatory element binding transcription factor 2)
- ABCA4 (ATP binding cassette subfamily A member 4)
- CDC42 (cell division cycle 42)
- SCARB1 (scavenger receptor class B member 1)
